Organism: Homo sapiens
Source: PanelApp Australia gene panels (green: diagnostic grade; amber: borderline; red: low evidence)

Genes on the panel (129):
- BBS7 (Bardet-Biedl syndrome 7): green, (biallelic; Bardet-Biedl syndrome 7, MIM# 615984; MONDO:0014435) PMID:12567324 PMID:21937992
- EVC (EvC ciliary complex subunit 1): red, (biallelic; Ellis-van Creveld syndrome, MIM#225500)
- ZNF423 (zinc finger protein 423): green, (biallelic; Nephronophthisis 14, MIM# 614844) PMID:22863007 PMID:26539891
- INVS (inversin): green, (biallelic; Nephronophthisis 2, infantile, (MIM#602088)) PMID:12872123 PMID:19177160
- TSC1 (TSC complex subunit 1): green, (monoallelic; Tuberous sclerosis-1, MIM#191100) PMID:32917966
- BBS5 (Bardet-Biedl syndrome 5): green, (biallelic; Bardet-Biedl syndrome 5, MIM#615983; MONDO:0014434) PMID:19252258 PMID:15137946
- OFD1 (OFD1 centriole and centriolar satellite protein): green, (x-linked; Orofaciodigital syndrome I, MIM# 311200; Joubert syndrome 10, MIM# 300804) PMID:19800048 PMID:22353940
- PMM2 (phosphomannomutase 2): green, (biallelic; Hyperinsulinaemic Hypoglycaemia and Polycystic Kidney Disease (HIPKD), MONDO:0020642, PMM2-related) PMID:28373276 PMID:32595772
- IFT54 (intraflagellar transport 54): green, (biallelic; Senior-Loken syndrome 9, MIM# 616629; MONDO:0014712) PMID:26487268 PMID:18364699
- C2CD3 (C2 domain containing 3 centriole elongation regulator): red, (biallelic; Orofaciodigital syndrome XIV, MIM# 615948)
- PSKH1 (protein serine kinase H1): green, (biallelic; Cholestasis, progressive familial intrahepatic, 13, MIM# 620962)
- KATNIP (katanin interacting protein): red, (biallelic; Joubert syndrome 26, MIM# 616784) PMID:26714646 PMID:27245168
- ALG5 (ALG5 dolichyl-phosphate beta-glucosyltransferase): green, (monoallelic; Polycystic kidney disease 7, MIM# 620056; Multiple small kidney cysts, progressive interstitial fibrosis, and kidney function decline) PMID:35896117
- FOXC1 (forkhead box C1): red, (unknown; Axenfeld-Rieger syndrome, type 3, MIM#602482)
- NPHP4 (nephrocystin 4): green, (biallelic; Nephronophthisis 4, MIM# 606966; Senior-Loken syndrome 4, MIM# 606996) PMID:12244321 PMID:12205563
- PKHD1 (PKHD1 ciliary IPT domain containing fibrocystin/polyductin): green, (biallelic; Polycystic kidney disease 4, with or without hepatic disease, MIM#	263200); (both monoallelic and biallelic (but biallelic mutations cause a more severe disease form); Polycystic kidney disease 4, with or without hepatic disease, MIM# 263200)
- DYNC2I1 (dynein 2 intermediate chain 1): green, (biallelic; Short-rib thoracic dysplasia 8 with or without polydactyly, MIM# 615503) PMID:23910462 PMID:29271569
- PKD2 (polycystin 2, transient receptor potential cation channel): green, (monoallelic; Polycystic kidney disease 2, MIM#613095 AD)
- IFT81 (intraflagellar transport 81): red, (biallelic; Short-rib thoracic dysplasia 19 with or without polydactyly; OMIM #617895) PMID:26275418
- TSC2 (TSC complex subunit 2): green, (monoallelic; Tuberous sclerosis-2, MIM# 613254)
- ALG8 (ALG8 alpha-1,3-glucosyltransferase): green, (monoallelic; Polycystic liver disease 3 with or without kidney cysts, MIM# 617874)
- TTC8 (tetratricopeptide repeat domain 8): green, (biallelic; Bardet-Biedl syndrome 8, MIM# 615985) PMID:14520415 PMID:19797195
- DNAJB11 (DnaJ heat shock protein family (Hsp40) member B11): green, (both monoallelic and biallelic (but biallelic mutations cause a more severe disease form); Polycystic kidney disease 6 with or without polycystic liver disease, MIM#618061; Ivermark II syndrome.)
- DYNC2I2 (dynein 2 intermediate chain 2): red, (biallelic; Short-rib thoracic dysplasia 11 with or without polydactyly, OMIM #615633)
- TMEM231 (transmembrane protein 231): green, (biallelic; Joubert syndrome 20, MIM# 614970; MONDO:0013994) PMID:23012439 PMID:23349226
- TMEM72 (transmembrane protein 72): amber, (biallelic; Nephronophthisis, MONDO:0019005, TMEM72-related) PMID:41308066
- MKS1 (MKS transition zone complex subunit 1): green, (biallelic; Bardet-Biedl syndrome 13, MIM# 615990; MONDO:0014441) PMID:18327255 PMID:24608809
- NPHP1 (nephrocystin 1): green, (biallelic; Nephronophthisis 1, juvenile, MIM# 256100) PMID:23559409
- CFAP47 (cilia and flagella associated protein 47): red, (x-linked; Cystic kidney disease MONDO:0002473)
- HNF1B (HNF1 homeobox B): green, (monoallelic; Renal cysts and diabetes syndrome, MIM# 137920) PMID:39114399 PMID:38044981
- BBS12 (Bardet-Biedl syndrome 12): green, (biallelic; Bardet-Biedl syndrome 12, MIM# 615989) PMID:19797195 PMID:29633607
- BBS9 (Bardet-Biedl syndrome 9): green, (biallelic; Bardet-Biedl syndrome 9, MIM#615986; MONDO:0014437) PMID:16380913 PMID:22353939
- BBS2 (Bardet-Biedl syndrome 2): green, (biallelic; Bardet-Biedl syndrome 2, MIM# 615981) PMID:11567139 PMID:16823392
- IFT74 (intraflagellar transport 74): green, (biallelic; Bardet-Biedl syndrome 20 617119) PMID:27486776 PMID:32144365
- PDE6D (phosphodiesterase 6D): red, (biallelic; Joubert syndrome 22, OMIM #615665) PMID:24166846
- CEP120 (centrosomal protein 120): amber, (biallelic; Short-rib thoracic dysplasia 13 with or without polydactyly, MIM# 616300)
- NPHP3 (nephrocystin 3): green, (biallelic; Nephronophthisis 3, MIM# 604387; Renal-hepatic-pancreatic dysplasia 1, MIM# 208540) PMID:19177160 PMID:34013113
- TMEM216 (transmembrane protein 216): green, (biallelic; Joubert syndrome 2, MIM# 608091; Meckel syndrome 2, MIM# 603194) PMID:20036350 PMID:20512146
- TMEM237 (transmembrane protein 237): green, (biallelic; Joubert syndrome 14, MIM# 614424) PMID:22152675
- WDPCP (WD repeat containing planar cell polarity effector): green, (biallelic; Bardet-Biedl syndrome 15, MIM# 615992; OFD) PMID:20671153 PMID:25427950
- TTC21B (tetratricopeptide repeat domain 21B): green, (biallelic; Nephronophthisis 12, MIM# 613820; Short-rib thoracic dysplasia 4 with or without polydactyly, MIM# 613819) PMID:29068549 PMID:25492405
- SCLT1 (sodium channel and clathrin linker 1): green, (biallelic; Senior-Loken syndrome; Bardet-Biedl syndrome) PMID:28486600 PMID:30425282
- HYLS1 (HYLS1 centriolar and ciliogenesis associated): red, (biallelic; Hydrolethalus syndrome (MIM#236680); Joubert syndrome) PMID:15843405 PMID:18648327
- ARL13B (ARF like GTPase 13B): green, (biallelic; Joubert syndrome 8, MIM# 612291) PMID:18674751 PMID:25138100
- SLC41A1 (solute carrier family 41 member 1): red, (biallelic; Nephronophthisis-like nephropathy 2, MIM# 619468) PMID:23661805
- TCTN3 (tectonic family member 3): green, (biallelic; Joubert syndrome 18, MIM# 614815; MONDO:0013896) PMID:22883145 PMID:32139166
- DDX59 (DEAD-box helicase 59): amber, (biallelic; Orofaciodigital syndrome V (MIM#174300)) PMID:29127725 PMID:23972372
- AHI1 (Abelson helper integration site 1): green, (biallelic; Joubert syndrome 3, MIM#608629) PMID:15467982
- MAPKBP1 (mitogen-activated protein kinase binding protein 1): green, (biallelic; Nephronophthisis 20, MIM# 617271; MONDO:0014997) PMID:28089251 PMID:33623699
- POC1B (POC1 centriolar protein B): red, (biallelic; Cone-rod dystrophy 20, MIM#615973)
- CCDC28B (coiled-coil domain containing 28B): red, (other; {Bardet-Biedl syndrome 1, modifier of}, MIM#209900)
- TMEM67 (transmembrane protein 67): green, (biallelic; Nephronophthisis 11, MIM# 613550; Joubert syndrome 6, MIM# 610688) PMID:16415887 PMID:17377820
- KIF7 (kinesin family member 7): red, (biallelic; Acrocallosal syndrome, MIM# 200990; Joubert syndrome 12, MIM# 200990)
- SEC16B (SEC16 homolog B, endoplasmic reticulum export factor): amber, (monoallelic; Polycystic liver disease (with or without kidney cysts), MONDO:0000447, SEC16B-related)
- IFT140 (intraflagellar transport 140): green, (both monoallelic and biallelic; Short-rib thoracic dysplasia 9 with or without polydactyly, MIM# 266920; MONDO:0009964) PMID:22503633 PMID:23418020; (monoallelic; {Polycystic kidney disease 9, susceptibility to} MIM#621164) PMID:34890546
- CEP41 (centrosomal protein 41): amber, (biallelic; Joubert syndrome 15, MIM# 614464) PMID:22246503
- XPNPEP3 (X-prolyl aminopeptidase 3): green, (biallelic; Nephronophthisis-like nephropathy 1, OMIM #613159) PMID:20179356 PMID:32660933
- CEP164 (centrosomal protein 164): green, (biallelic; Bardet-Biedl syndrome; Nephronophthisis 15, MIM# 614845) PMID:34132027 PMID:34013113
- B9D2 (B9 domain containing 2): amber, (biallelic; Meckel syndrome 10, MIM# 614175) PMID:21763481
- SLC34A3 (solute carrier family 34 member 3): green, (biallelic; Hypophosphataemic rickets with hypercalciuria, (MIM#241530)) PMID:37981601
- IFT122 (intraflagellar transport 122): green, (biallelic; Cranioectodermal dysplasia 1, MIM# 218330; MONDO:0021093) PMID:20493458 PMID:23826986
- PRKCSH (PRKCSH beta subunit of glucosidase II): green, (monoallelic; Polycystic liver disease 1, MIM# 174050, with or without kidney cysts) PMID:12577059
- TULP3 (TUB like protein 3): green, (biallelic; Hepatorenocardiac degenerative fibrosis, MIM# 619902)
- NEK1 (NIMA related kinase 1): green, (biallelic; Short-rib thoracic dysplasia 6 with or without polydactyly, MIM# 263520) PMID:21211617 PMID:22499340
- ATXN10 (ataxin 10): red, (biallelic; Nephronophthisis) PMID:21565611
- IFT27 (intraflagellar transport 27): green, (biallelic; Bardet-Biedl syndrome 19, MIM#615996) PMID:24488770 PMID:30761183
- RPGRIP1L (RPGRIP1 like): green, (biallelic; Joubert syndrome 7, MIM# 611560; Meckel syndrome 5, MIM# 611561) PMID:17558409 PMID:17558407
- NEK8 (NIMA related kinase 8): green, (both monoallelic and biallelic; Renal-hepatic-pancreatic dysplasia 2, MIM# 615415; MONDO:0014174) PMID:33131162 PMID:23418306; (monoallelic; Polycystic kidney disease 8, MIM# 620903) PMID:37598857
- COL4A1 (collagen type IV alpha 1 chain): green, (monoallelic; Angiopathy, hereditary, with nephropathy, aneurysms, and muscle cramps, MIM#	611773) PMID:25719457 PMID:15882279
- B9D1 (B9 domain containing 1): green, (biallelic; Ciliopathy, MONDO:0005308, B9D1-related) PMID:24886560 PMID:21493627
- FLCN (folliculin): green, (monoallelic; Birt-Hogg-Dube syndrome, MIM#	135150)
- WDR19 (WD repeat domain 19): green, (biallelic; Nephronophthisis 13, MIM# 614377; Senior-Loken syndrome 8, MIM# 616307) PMID:22019273 PMID:23559409
- CEP290 (centrosomal protein 290): green, (biallelic; Senior-Loken syndrome 6, MIM# 610189) PMID:18327255 PMID:20690115
- TRIM32 (tripartite motif containing 32): red, (biallelic; Bardet-Biedl syndrome 11, MIM# 615988) PMID:16606853
- PDIA6 (protein disulfide isomerase family A member 6): green, (biallelic; multiple congenital anomalies, MONDO:0019042, PDIA6-related) PMID:40974269 PMID:35856135
- CYS1 (cystin 1): green, (biallelic; Polycystic kidney disease MONDO:0020642, CYS1-related) PMID:41720266 PMID:34521872
- TMEM138 (transmembrane protein 138): green, (biallelic; Joubert syndrome 16, MIM# 614465; MONDO:0013764) PMID:22282472 PMID:28102635
- VHL (von Hippel-Lindau tumor suppressor): green, (monoallelic; von Hippel-Lindau syndrome, MIM#	193300)
- LZTFL1 (leucine zipper transcription factor like 1): green, (biallelic; Bardet-Biedl syndrome 17 (MIM#615994)) PMID:22510444 PMID:23692385
- ALG9 (ALG9 alpha-1,2-mannosyltransferase): green, (both monoallelic and biallelic; Congenital disorder of glycosylation, type Il, MIM#608776; Gillessen-Kaesbach-Nishimura syndrome, MIM#263210) PMID:31395617
- DLG5 (discs large MAGUK scaffold protein 5): green, (biallelic; Yuksel-Vogel-Bauer syndrome, MIM#620703) PMID:32631816
- COL4A3 (collagen type IV alpha 3 chain): amber, (monoallelic; Alport syndrome MONDO:0018965) PMID:39190485 PMID:38514012
- SEC63 (SEC63 protein translocation regulator): green, (monoallelic; Polycystic liver disease 2, MIM#617004) PMID:15133510
- DYNC2H1 (dynein cytoplasmic 2 heavy chain 1): green, (biallelic; Short-rib thoracic dysplasia 3 with or without polydactyly, MIM# 613091; MONDO:0013127MONDO:0013127) PMID:31730820
- LRP5 (LDL receptor related protein 5): red, (monoallelic; Polycystic liver disease 4 with or without kidney cysts, MIM#	617875) PMID:25920554 PMID:24706814
- CPLANE1 (ciliogenesis and planar polarity effector complex subunit 1): red, (biallelic; Joubert syndrome 17, MIM#614615; Orofaciodigital syndrome VI, MIM# 277170)
- EVC2 (EvC ciliary complex subunit 2): red, (biallelic; Ellis van Creveld syndrome)
- IFT43 (intraflagellar transport 43): green, (biallelic; Short-rib thoracic dysplasia 18 with polydactyly, MIM# 617866; Cranioectodermal dysplasia 3, MIM# 614099) PMID:28400947 PMID:21378380
- CEP83 (centrosomal protein 83): green, (biallelic; Nephronophthisis 18, MIM# 615862; MONDO:0014374) PMID:24882706 PMID:33938610
- DCDC2 (doublecortin domain containing 2): green, (biallelic; Nephronophthisis 19, MIM# 616217) PMID:25557784 PMID:31821705
- SDCCAG8 (SHH signaling and ciliogenesis regulator SDCCAG8): green, (biallelic; Bardet-Biedl syndrome 16, MIM# 615993; MONDO:0014444) PMID:20835237 PMID:22626039
- ADAMTS9 (ADAM metallopeptidase with thrombospondin type 1 motif 9): amber, (biallelic; Nephropathy-related ciliopathy, MONDO:0022409, ADAMTS9-related)
- BBS1 (Bardet-Biedl syndrome 1): green, (biallelic; Bardet-Biedl syndrome 1, MIM# 209900) PMID:20177705
- TXNDC15 (thioredoxin domain containing 15): green, (biallelic; Meckel syndrome 14, MIM# 619879) PMID:41518077 PMID:39679447
- ANKS6 (ankyrin repeat and sterile alpha motif domain containing 6): green, (biallelic; Nephronophthisis 16, MIM# 615382; MONDO:0014158) PMID:23793029 PMID:31678577
- BICC1 (BicC family RNA binding protein 1): amber, (both monoallelic and biallelic; Multicystic dysplastic kidney, MONDO:0015988; polycystic kidney disease, MONDO:0020642)
- COL4A4 (collagen type IV alpha 4 chain): amber, (monoallelic; Alport syndrome MONDO:0018965) PMID:38514012
- GANAB (glucosidase II alpha subunit): green, (monoallelic; Polycystic kidney disease 3, MIM# 600666) PMID:27259053
- GLIS2 (GLIS family zinc finger 2): green, (biallelic; Nephronophthisis 7, OMIM#611498; MONDO:0012680) PMID:17618285 PMID:23559409
- KIF14 (kinesin family member 14): red, (unknown)
- IFT57 (intraflagellar transport 57): red, (unknown; Orofaciodigital syndrome XVIII, MIM#617927)
- INPP5E (inositol polyphosphate-5-phosphatase E): green, (biallelic; Joubert syndrome 1, MIM# 213300; MONDO:0008944) PMID:19668216 PMID:32139166
- ARL6 (ARF like GTPase 6): green, (biallelic; Bardet-Biedl syndrome 3, MIM# 600151) PMID:15258860 PMID:32361989
- TCTN2 (tectonic family member 2): green, (biallelic; Joubert syndrome 24, MIM# 616654; MONDO:0014724) PMID:21462283 PMID:21565611
- FAN1 (FANCD2 and FANCI associated nuclease 1): green, (biallelic; Interstitial nephritis, karyomegalic, MIM# 614817) PMID:16678356
- BBS10 (Bardet-Biedl syndrome 10): green, (biallelic; Bardet-Biedl syndrome 10, MIM# 615987) PMID:16582908 PMID:19252258
- CEP104 (centrosomal protein 104): red, (biallelic; Joubert syndrome 25, MIM# 616781; MONDO:0014770)
- UMOD (uromodulin): green, (monoallelic; Tubulointerstitial kidney disease, autosomal dominant, 1, MIM# 162000) PMID:40533238 PMID:23988501
- UGGT1 (UDP-glucose glycoprotein glucosyltransferase 1): amber, (biallelic; Congenital disorder of glycosylation, type IICC, MIM# 621381)
- CSPP1 (centrosome and spindle pole associated protein 1): green, (biallelic; Joubert syndrome 21, MIM# 615636; MONDO:0014288) PMID:24360808 PMID:24360803
- TCTN1 (tectonic family member 1): red, (biallelic; Joubert syndrome 13, MIM# 614173) PMID:21725307 PMID:26477546
- IQCB1 (IQ motif containing B1): green, (biallelic; Senior-Loken syndrome 5, MIM# 609254; MONDO:0012225) PMID:15723066 PMID:21220633
- TMEM17 (transmembrane protein 17): green, (biallelic; Meckel syndrome MONDO:0018921, TMEM17-related)
- MKKS (MKKS centrosomal shuttling protein): green, (biallelic; Bardet-Biedl syndrome 6 (MIM#605231); McKusick-Kaufman syndrome, MIM# 236700) PMID:10802661 PMID:10973251
- TMEM107 (transmembrane protein 107): amber, (biallelic; Meckel syndrome 13 (MIM#617562); Orofaciodigital syndrome XVI (MIM#617563)) PMID:26595381 PMID:26123494
- IFT56 (intraflagellar transport 56): green, (biallelic; Biliary, renal, neurologic, and skeletal syndrome, MIM# 619534; Ciliopathy Syndrome with Biliary, Renal, Neurological, and Skeletal Manifestations) PMID:34177428 PMID:32617964
- COL4A5 (collagen type IV alpha 5 chain): amber, (x-linked; Alport syndrome MONDO:0018965) PMID:38790225 PMID:38680391
- MUC1 (mucin 1, cell surface associated): green, (monoallelic; Medullary cystic kidney disease 1 (MIM#174000)) PMID:23396133 PMID:29967284
- DZIP1L (DAZ interacting zinc finger protein 1 like): green, (biallelic; Polycystic kidney disease 5, MIM#617610) PMID:28530676
- KIAA0753 (KIAA0753): red, (biallelic; Short-rib skeletal dysplasia; Orofaciodigital syndrome XV, MIM# 617127) PMID:29138412 PMID:26643951
- CC2D2A (coiled-coil and C2 domain containing 2A): green, (biallelic; Meckel syndrome 6, MIM# 612284)
- PKD1 (polycystin 1, transient receptor potential channel interacting): green, (both monoallelic and biallelic (but biallelic mutations cause a more severe disease form); Polycystic kidney disease 1, MIM# 173900)
- BBIP1 (BBSome interacting protein 1): green, (biallelic; Bardet-Biedl syndrome 18, MIM#615995) PMID:24026985 PMID:32055034
- CILK1 (ciliogenesis associated kinase 1): amber, (biallelic; Endocrine-cerebroosteodysplasia, MIM#	612651; Cranioectodermal dysplasia 6, MIM# 621337) PMID:19185282 PMID:27069622
- KIAA0586 (KIAA0586): red, (biallelic; Short-rib thoracic dysplasia 14 with polydactyly, MIM# 616546; Joubert syndrome 23, MIM# 616490) PMID:26166481 PMID:26096313
- IFT172 (intraflagellar transport 172): green, (biallelic; Bardet-Biedl syndrome 20, MIM# 619471; Short-rib thoracic dysplasia 10 with or without polydactyly, MIM# 615630) PMID:30761183 PMID:26763875
- CRB2 (crumbs cell polarity complex component 2): green, (biallelic; Ventriculomegaly with cystic kidney disease, MIM#	219730) PMID:25557780 PMID:33687977
- BBS4 (Bardet-Biedl syndrome 4): green, (biallelic; Bardet-Biedl syndrome 4, MIM#615982; MONDO:0014433) PMID:12016587 PMID:11381270
- WDR35 (WD repeat domain 35): green, (biallelic; Short-rib thoracic dysplasia 7 with or without polydactyly, MIM#614091; MONDO:0013569) PMID:21473986

Panel: Renal Cystic Disease_SuperPanel
Parent terms: is a Renal and urinary tract disorders
